nucleosome array spacer activity
Arabidopsis thaliana, Gene Ontology annotations

A histone octamer slider activity that spaces nucleosomes along chromosomal DNA. This activity is involved in assembling chromatin in uniform nucleosome arrays to regulate transcription by RNA polymerases I, II, and III, as well as DNA replication, recombination and repair.

Identifier: GO:0140750
Synonyms: nucleosome array spacing activity
Parent terms: is a histone octamer slider activity
Aspect: molecular function
Evidence codes: IBA biological aspect of ancestor; IEA electronic annotation; IGI genetic interaction; IMP mutant phenotype

Genes annotated directly (2):
- CHR11 (chromatin-remodeling protein 11): enables, IGI with CHR17 PMID:24606212; IMP PMID:24606212; IBA; IEA
- CHR17 (chromatin remodeling factor17): enables, IGI with CHR11 PMID:24606212; IMP PMID:24606212; IBA; IEA

Genes annotated directly: enables, IBA (6):
- SYD (P-loop containing nucleoside triphosphate hydrolases superfamily protein)
- ETL1 (SNF2 domain-containing protein / helicase domain-containing protein)
- CHR1 (chromatin remodeling 1)
- CHR23 (homeotic protein regulator)
- BRM (transcription regulatory protein SNF2)
- ATCHR12 (SNF2/Brahma-type chromatin-remodeling protein CHR12)
